Organism: Danio rerio
Source: ZFIN single-gene phenotypes, by affected structure or process
Aspect: biological process

Genes whose perturbation gives this phenotype (4):
- add3a (adducin 3 (gamma) a): (decreased occurrence) add3a<sa819/sa819> ZDB-PUB-160816-1; (decreased occurrence) TL + MO2-add3a + MO3-add3a ZDB-PUB-160816-1
- hnf1ba (HNF1 homeobox Ba): (disrupted) hnf1ba<s430/s430>; gz15Tg; jh1Tg ZDB-PUB-130708-26
- sox9b (SRY-box transcription factor 9b): (disrupted) sox9b<fh313/fh313>; s942Tg ZDB-PUB-120702-40
- vipas39 (VPS33B interacting protein, apical-basolateral polarity regulator, spe-39 homolog): (disrupted) AB + MO1-vipas39 ZDB-PUB-100302-23; (disrupted) AB + MO2-vipas39 ZDB-PUB-100302-23

Further genes annotated to more specific terms (114):
- ahcy (adenosylhomocysteinase)
- akap12b (A-kinase anchoring protein 12b)
- ankrd6b (ankyrin repeat domain 6b)
- apc (APC regulator of WNT signaling pathway)
- apela (apelin receptor early endogenous ligand)
- apln (apelin)
- aplnra (apelin receptor a)
- aplnrb (apelin receptor b)
- arf6a (ARF GTPase 6a)
- arf6b (ARF GTPase 6b)
- atp1a2a (ATPase Na+/K+ transporting subunit alpha 2a)
- atp6ap1b (ATPase H+ transporting accessory protein 1b)
- atp6ap2 (ATPase H+ transporting accessory protein 2)
- atp6v0d1 (ATPase H+ transporting V0 subunit d1)
- atp6v1aa (ATPase H+ transporting V1 subunit Aa)
- bbs1 (Bardet-Biedl syndrome 1)
- bmp2a (bone morphogenetic protein 2a)
- bms1 (BMS1 ribosome biogenesis factor)
- camk2a (calcium/calmodulin dependent protein kinase II alpha)
- camk2b2 (calcium/calmodulin dependent protein kinase II beta 2)
- camk2g1 (calcium/calmodulin dependent protein kinase II gamma 1)
- cay
- cebpa (CCAAT enhancer binding protein alpha)
- cfap298 (cilia and flagella associated protein 298)
- cftr (CF transmembrane conductance regulator)
- cnr1 (cannabinoid receptor 1)
- cnr2 (cannabinoid receptor 2)
- cpsf4 (cleavage and polyadenylation specific factor 4)
- cse1l (chromosome segregation 1 like)
- cxcl12b (C-X-C motif chemokine ligand 12b)
- cxcr4a (C-X-C motif chemokine receptor 4a)
- daw1 (dynein assembly factor with WD repeats 1)
- dcdc2b (doublecortin domain containing 2B)
- dld (deltaD)
- dnaaf4 (dynein axonemal assembly factor 4)
- dnah7 (dynein, axonemal, heavy chain 7)
- dnmt1 (DNA methyltransferase 1)
- dnmt3bb.1 (DNA methyltransferase 3 beta, tandem duplicate b.1)
- dre-mir-462 (microRNA 462)
- dre-mir-731 (microRNA 731)
- epcam (epithelial cell adhesion molecule)
- fgf4 (fibroblast growth factor 4)
- fgfr2 (fibroblast growth factor receptor 2)
- fhl1b (four and a half LIM domains 1b)
- flna (filamin A, alpha (actin binding protein 280))
- foxa2 (forkhead box A2)
- gfer (growth factor, augmenter of liver regeneration (ERV1 homolog, S. cerevisiae))
- glis2b (GLIS family zinc finger 2b)
- gmnn (geminin DNA replication inhibitor)
- gon4lb (gon-4 like b)
- gpr22a (G protein-coupled receptor 22a)
- grna (granulin a)
- hdac1 (histone deacetylase 1)
- hdac3 (histone deacetylase 3)
- her5 (hairy-related 5)
- hhex (hematopoietically expressed homeobox)
- ilf2 (interleukin enhancer binding factor 2)
- invs (inversin)
- irf2bp2a (interferon regulatory factor 2 binding protein 2a)
- jazf1b (JAZF zinc finger 1b)
- kif7 (kinesin family member 7)
- klf6a (KLF transcription factor 6a)
- kmt2d (lysine methyltransferase 2D)
- lamb1a (laminin subunit beta 1a)
- med12 (mediator complex subunit 12)
- met (MET proto-oncogene, receptor tyrosine kinase)
- mgaa (MAX dimerization protein MGA a)
- mir122 (microRNA 122)
- mphosph10 (M-phase phosphoprotein 10 (U3 small nucleolar ribonucleoprotein))
- mpi (mannose phosphate isomerase)
- mtch2 (mitochondrial carrier homolog 2)
- myo1d (myosin 1D)
- nav3 (neuron navigator 3)
- nos1 (nitric oxide synthase 1 (neuronal))
- npas4l (neuronal PAS domain protein 4 like)
- nphp4 (nephronophthisis 4)
- nr5a2 (nuclear receptor subfamily 5, group A, member 2)
- nudcd2 (NudC domain containing 2)
- nup54 (nucleoporin 54)
- nup62l (nucleoporin 62 like)
- pdx1 (pancreatic and duodenal homeobox 1)
- ppp1cb (protein phosphatase 1, catalytic subunit, beta isozyme)
- ppp1r12a (protein phosphatase 1, regulatory subunit 12A)
- prickle1a (prickle homolog 1a)
- rab23 (RAB23, member RAS oncogene family)
- rab35b (RAB35, member RAS oncogene family b)
- rargb (retinoic acid receptor, gamma b)
- rbm19 (RNA binding motif protein 19)
- rbp4 (retinol binding protein 4, plasma)
- rfx2 (regulatory factor X, 2 (influences HLA class II expression))
- rock2b (rho-associated, coiled-coil containing protein kinase 2b)
- rou
- ruvbl2 (RuvB-like AAA ATPase 2)
- selenoh (selenoprotein H)
- septin6 (septin 6)
- setdb2 (SET domain bifurcated histone lysine methyltransferase 2)
- slc8a4a (solute carrier family 8 member 4a)
- smo (smoothened, frizzled class receptor)
- snx7 (sorting nexin 7)
- spaw (southpaw)
- supv3l1 (SUV3-like helicase)
- tbx16 (T-box transcription factor 16)
- tbxta (T-box transcription factor Ta)
- trib3 (tribbles pseudokinase 3)
- tspan4a (tetraspanin 4a)
- tspan6 (tetraspanin 6)
- uhrf1 (ubiquitin-like with PHD and ring finger domains 1)
- utp25 (UTP25 small subunit processor component)
- utp3 (UTP3 small subunit processome component)
- vangl2 (VANGL planar cell polarity protein 2)
- wnt2 (wingless-type MMTV integration site family member 2)
- wnt2bb (wingless-type MMTV integration site family, member 2Bb)
- xbp1 (X-box binding protein 1)
- zeb2b (zinc finger E-box binding homeobox 2b)

Phenotype: hepaticobiliary system development
The progression of the hepaticobiliary system over time, from its formation to the mature structure. The hepaticobiliary system is responsible for metabolic and catabolic processing of small molecules absorbed from the blood or gut, hormones and serum proteins, detoxification, storage of glycogen, triglycerides, metals and lipid soluble vitamins and excretion of bile. Included are the synthesis of albumin, blood coagulation factors, complement, and specific binding proteins.
Identifier: GO:0061008
Synonyms: hepatobiliary system development
Parent terms: is a system development; is a animal gross anatomical part developmental process
Child terms with annotated genes: liver development (115); common bile duct development (19); gallbladder development (2)
